GO term: B cell activation involved in immune response
Species: Mus musculus
Database: Gene Ontology annotations
Description: The change in morphology and behavior of a mature or immature B cell during an immune response, resulting from exposure to a mitogen, cytokine, chemokine, cellular ligand, or an antigen for which it is specific.
Identifier: GO:0002312
Parent terms: is a lymphocyte activation involved in immune response; is a B cell activation
Child terms with annotated genes: mature B cell differentiation involved in immune response (35); B cell proliferation involved in immune response (6); isotype switching (23)
Aspect: biological process
Evidence codes: IBA biological aspect of ancestor; ISO sequence orthology

Genes annotated directly (1):
- Ifnb1 (interferon beta 1, fibroblast): involved in, IBA; ISO

Genes annotated directly: involved in, IBA (21):
Ifna5, Ifna15, Ifna1, Ifna12, Ifnk, Ifna4, Gm13271, Ifna2, Ifna13, Gm13275, Ifnab, Gm13276, Ifne, Ifna7, Ifna14, Ifna11, Gm13283, Ifna9, Ifna16, Ifna6, Gpr183

Further genes annotated to more specific terms (62):
6030468B19Rik, Abl1, Ada, Adam10, Aicda, Batf, Bcl3, Ccr6, Cd180, Cd19, Cd40lg, Cdh17, Cmtm7, Dll1, Dock10, Dock11, Enpp1, Ercc1, Exo1, Exosc3, Exosc6, Gapt, Hspd1, Icosl, Il21,
Il6, Irf8, Itfg2, Itm2a, Jmjd1c, Lfng, Lgals1, Lgals8, Lig4, Mfng, Mlh1, Msh2, Msh6, Muc19, Nbn, Nfkbiz, Nkx2-3, Notch2, Pcyt1a, Phf14, Plcg2, Plcl2, Pou2af1, Ptk2b, Rag2,
Rnf168, Rnf8, Sanbr, Spi1, St3gal1, Stat3, Swap70, Taok3, Tlr4, Tnfaip3, Ung, Xrcc4
